# divisome complex

Organism: Escherichia coli K-12
Source: Gene Ontology annotations
Aspect: cellular component
Evidence codes: IPI physical interaction; NAS non-traceable author statement

A protein complex required for prokaryotic cell division (FtsZ-dependent cytokinesis). These complexes are assembled and recruited to the cell septum in a strictly controlled sequence and co-ordinate invagination of the cell membrane, inward growth of the peptidoglycan layer, constriction of the outer membrane and separation of daughter cells.

Genes annotated directly (12):
- ftsA (cell division protein FtsA): part of, NAS PMID:28419603
- ftsB (cell division protein FtsB): part of, NAS PMID:17693520; IPI PMID:22888013; NAS PMID:28419603
- ftsE (cell division protein FtsE): part of, NAS PMID:28419603
- ftsI (peptidoglycan DD-transpeptidase FtsI): part of, NAS PMID:28419603
- ftsK (cell division DNA translocase FtsK): part of, NAS PMID:28419603
- ftsL (cell division protein FtsL): part of, NAS PMID:17693520; IPI PMID:22888013; NAS PMID:28419603
- ftsN (cell division protein FtsN): part of, NAS PMID:28419603
- ftsQ (cell division protein FtsQ): part of, NAS PMID:17693520; NAS PMID:28419603
- ftsW (peptidoglycan glycosyltransferase FtsW): part of, NAS PMID:28419603
- ftsX (cell division protein FtsX): part of, NAS PMID:28419603
- ftsZ (cell division protein FtsZ): part of, NAS PMID:28419603
- zipA (cell division protein ZipA): part of, NAS PMID:28419603

Identifier: GO:1990586
Parent terms: is a protein-containing complex; part of cell septum
Child terms with annotated genes: FtsQBL complex (3); FtsBL complex (2)
